# positive regulation of dendritic cell cytokine production

Organism: Mus musculus
Source: Gene Ontology annotations
Aspect: biological process
Evidence codes: IDA direct assay; IMP mutant phenotype; ISO sequence orthology

Any process that activates or increases the frequency, rate, or extent of dendritic cell cytokine production.

Genes annotated directly (5):
- Plcg2 (phospholipase C, gamma 2): involved in, IMP (part of cellular response to lectin; has input Il2) PMID:19136564; IMP (part of cellular response to lectin; has input Tnf) PMID:19136564; IMP (part of cellular response to lectin; has input Il6) PMID:19136564; IMP (part of cellular response to lectin; has input Il10) PMID:19136564; 1 more
- Clec7a (C-type lectin domain family 7, member a): involved in, IMP (has input Il2; part of response to yeast) PMID:19136564; IMP (has input Tnf; part of response to yeast) PMID:19136564; IMP (has input Il6; part of response to yeast) PMID:19136564; IMP (has input Il10; part of response to yeast) PMID:19136564; 2 more
- Nod2 (nucleotide-binding oligomerization domain containing 2): involved in, ISO
- Scimp (SLP adaptor and CSK interacting membrane protein): involved in, IMP PMID:27288407
- Kit (Kit proto-oncogene receptor tyrosine kinase): involved in, IMP PMID:18454155

Further genes annotated to more specific terms (6):
- Mavs (mitochondrial antiviral signaling protein)
- Ddx1 (DEAD box helicase 1)
- Dhx36 (DEAH-box helicase 36)
- Ddx21 (DExD box helicase 21)
- Ticam1 (TIR domain containing adaptor molecule 1)
- Rigi (RNA sensor RIG-I)

Identifier: GO:0002732
Synonyms: up regulation of dendritic cell cytokine production; up-regulation of dendritic cell cytokine production; upregulation of dendritic cell cytokine production
Parent terms: is a positive regulation of leukocyte mediated immunity; is a positive regulation of cytokine production involved in immune response; is a regulation of dendritic cell cytokine production
Regulates: positively regulates dendritic cell cytokine production
Child terms with annotated genes: positive regulation of myeloid dendritic cell cytokine production (6)
